# PPARGC1A

Organism: Homo sapiens
Source: Harmonizome dataset ENCODE Transcription Factor Targets
Set type: transcription factor
Association: target gene-transcription factor associations by binding of transcription factor near transcription start site of gene
Measurement: transcription factor DNA-binding by ChIP-seq

peroxisome proliferator-activated receptor gamma, coactivator 1 alpha. The protein encoded by this gene is a transcriptional coactivator that regulates the genes involved in energy metabolism. This protein interacts with PPARgamma, which permits the interaction of this protein with multiple transcription factors. This protein can interact with, and regulate the activities of, cAMP response element binding protein (CREB) and nuclear respiratory factors (NRFs). It provides a direct link between external physiological stimuli and the regulation of mitochondrial biogenesis, and is a major factor that regulates muscle fiber type determination. This protein may be also involved in controlling blood pressure, regulating cellular cholesterol homoeostasis, and the development of obesity. [provided by RefSeq, Jul 2008] (NCBI Entrez Gene Database, 10891)

Genes (28):
TCP1, COX5A, MUM1, MRPL18, DNAJA1, UBB, ST13, XPNPEP3, ZC2HC1C, SLC25A6, HSPD1, WDR74, HSPE1-MOB4, FBXO15, HSPA8, DNAJB6, TIMM21, USPL1, HSPH1, CCT4, MIR663A, STIP1, ESRRA, DHX35, HSP90AB1,
NRSN2, HSPE1, CHORDC1

Link: http://www.ncbi.nlm.nih.gov/gene/10891
